Transcription factor: Nr6a1 (nuclear receptor subfamily 6, group A, member 1) (part 3 of 3)
Species: Mus musculus
Database: TFLink, small- and large-scale evidence

Targets, continued:
Rnf10, Fbxo48, Tent5a, Mgmt, Ano1, Sec24a, Pcdhb21, Cdca4, Dmrta1, Rps9, Klc2, 4933406P04Rik, Aak1, Gatd1, Pigm, Dph7, Grhpr, Atg16l1, Cfap300, Nrdc, Stk17b, Ccdc6, Apmap, Btbd19, Adgrg6,
Fam32a, N4bp1, Rab27a, Garnl3, Chaf1a, Slc9b1, Ntaq1, Cdk10, Pnpla7, R3hcc1, Arl6ip6, Map1lc3a, Myo19, Il23a, Pcdhgc3, Uaca, Maf1, Mettl17, Ssr2, Emc7, Igf2r, H3c1, Tmem150a, Rnpep, Scmh1,
Slc29a2, Prpf31, Cep131, Mrs2, Ipo7, Trim11, Kctd7, Zfp94, Snrpe, Abl2, Crebl2, Ankmy1, Tmub2, Smim8, Wdr33, Atp5mc3, Gm20683, Wdfy1, Plekhf2, H2ac11, Angptl1, Atf7, Prkn, Riox2, Lrrc46,
Pja2, Mlycd, Srgap2, Spag5, Med15, Nkd1, Ccnd2, Thbd, Cmtr1, Ufm1, Creld2, Parl, Aldob, Pwp1, Samm50, Cyp2b10, Rbms1, Nagpa, Sanbr, Mtrex, Acsl4, Spout1, Pou5f1, Ppp2r1b, Stx3,
Grk5, Smad3, Ccdc66, Insig2, Btbd7, Cldn34c1, Aasdhppt, Pak2, Cdc20, Pias4, Gsk3a, Cbr2, Hspa14, Slc1a3, Gmeb2, Ulk1, Zfp846, Fam193a, Lhx6, Dpm1, Dnajc5b, Mmp12, Rps4x, Nrg2, Tmed5,
Tiprl, Rrh, Cpsf4, Gemin7, Spryd4, Snupn, Prnd, Prkcd, Adra1d, Plscr2, Hykk, Ccl7, H2ac4, Npat, Focad, Gm28557, Ipo4, Phf11, Pick1, Klhl23, Gbp5, Filip1l, Ier5, Slc27a4, Nobox,
Arpc2, Zfp281, Ivd, Tcf7l2, Cstad, Nufip2, Il20rb, Ccne2, Rnf217, Azi2, Ndufa11, Tmtc4, Zbtb34, Tmem106c, Rundc3b, Hgs, Baz2a, Gmeb1, Hikeshi, Cbfb, Lpin2, Armc10, Nf2, Mims1, Gm10277,
Fbxl12, Tcf3, Acap2, Stx7, Efnb2, Drg2, Lao1, Farsa, Wsb2, Col6a2, E2f2, Kat8, Casq1, Ccdc12, Zfp101, Hs2st1, Bok, Sorcs2, Epo, Sdc1, Cdc37, Zfp398, Tmem221, Cdk2ap1, Map2k7,
Ruvbl2, Tmem268, Atp6v0a2, Zfp623, Chpf2, Taf13, Eif2b2, Cntln, Clip4, Pwp2, Mamdc4, Stx8, Tmem94, Cwf19l2, Serpine1, Cox6a1, Donson, Fbxl14, Zfp287, Ube2l6, Cenpt, Psmb3, Entpd1, Atp1a1, Wrap53,
Slc35b1, Abcb7, Ythdf3, 1600014C23Rik, Gramd1b, Samd9l, Hs3st1, Lgals3bp, Zcwpw1, Zbtb5, Bbip1, Cdkn2d, Mrpl2, Anapc5, Dcdc2a, Tut1, Abl1, Exosc4, Trim6, Scd4, Prr14, Top1mt, Xrcc1, Tenm4, Zfp36,
Tmbim1, Jag1, Dnmt1, Ddx39a, Tnpo2, Tmc6, Mthfd1, Apbb2, Prob1, Plekhg4, Ncapg, Stoml2, Fpgs, H2ac20, Smarcd3, Mecp2, Rpl39l, Rhobtb1, Dis3, Ift25, Kdm5b, Metrn, Nek4, Iars2, Amdhd1,
Klhl33, Mylk3, Ccnb2, Srrt, Tex261, Peds1, Fth1, Gabpa, Ing1, Sgk2, Wtap, Hnrnpab, Spa17, Thap4, Pcdh10, Apbb1ip, Trip6, Fmnl3, 1500011B03Rik, Spef1, Rdm1, Idh1, Ppwd1, Trdmt1, Tada2a,
Nsd3, Nmnat3, Tmem41a, Nelfcd, Pmp22, Zswim2, Pcdhb16, Ino80e, Frat2, Anapc4, Cdc16, Tecrl, Rerg, Upp1, Trappc2b, Zhx3, Ttc41, Mtnr1a, Akap9, Slc6a17, Stk25, Rwdd1, Ggt7, Slc25a25, Ctsa,
Ric1, Fam120a, Ssbp1, Rab9, Sp4, Gata3, Glul, Antxr2, Pno1, Exd1, Mettl8, Cep170, Caprin2, Tmub1, Slc37a2, Ttc7, Sp9, Lamb3, Ankrd17, Bin1, Dip2c, Ldha, Matr3, Mpv17l2, Tmem258,
Ppil1, Mrps31, Impdh1, Sipa1l3, Phxr2, L2hgdh, Susd6, Aagab, Abcd2, Rab26, Alg2, Pter, Lrrc40, Rps2, Il18rap, Dnaja3, Abhd2, Pds5b, P3h1, Alyref, Zc3h15, Mutyh, Nab2, Relch, Muc1,
Nr2f6, Inpp5k, Tprkb, Zfp524, Srd5a1, Vps53, Rabac1, Chd6, Cacul1, Igfbp7, Tnfrsf12a, Nedd8, Dip2b, Zfp120, Sema3e, Fcgrt, Rnf128, Lin9, Zfp27, Sdf2l1, Tubb2a, Coxfa4l3, Garin1b, Vmn2r104, Eif2b1,
Adam17, Med19, Zfand2a, Tmem243, Kdm4b, Polg2, Mocs1, Lsr, Asah2, Tmem106a, Gprin3, Acadm, Gfi1b, Chic2, Gadd45a, Tctn3, Mrps15, Inpp5b, Ank2, Slk, Mef2c, Echdc2, Ccdc38, Tecpr2, Rbm6,
Il6ra, Foxd1, Oxld1, Tbc1d16, Wdr70, Pop5, Cks2, Zfp384, Tbc1d8b, Borcs8, Ndufb3, Nmnat2, Hspa9, Eef1b2, Poll, Ing2, Abhd4, Maf, Rps14, Uqcr11, Slf2, Hebp2, Arel1, Ano8, Zfp292,
Rexo1, Ctso, Rgs4, Cbl, Tob2, Mtss2, Ctnnd1, Pip4p2, Sos1, Nolc1, Urb1, Rab40c, Lgalsl, Usp45, Sptan1, Nuak1, Zfp142, Sco2, Rilpl2, Trim30a, Gnaz, Fam98b, Prtn3, Ggnbp2, Slc25a38,
Il17rc, Rnf123, D830039M14Rik, Mtmr12, Wdr12, Cntn2, Fbxo11, Sh3glb1, Maea, Foxs1, Rrm2, Evi2b, Trim36, Rhof, Irs3, Vbp1, Zfp35, Sidt2, Eif3h, Chrm2, 3110001I22Rik, Ifitm2, Ptpn13, Crcp, Krtcap2,
Kdsr, Cdk11b, Tbc1d8, Ankrd37, Asxl2, Rbbp5, Camsap1, Atp2a2, Plch2, Ubiad1, Prrc1, Cfh, Iqce, Galnt10, Paqr6, C8g, Ankrd54, Trim47, Stat5b, Fry, BC025920, Pdcd10, Mocs2, Espn, Usp20,
Arhgap35, Polr2i, Dnajb14, Usp1, Klhl10, Galnt9, Hinfp, Lrp11, Ythdf1, Spryd3, Rfx3, Cebpz, Adh7, Pipox, Aox1, Alkbh2, Mon2, Prss46, 1700003F12Rik, H2ac23, Gemin6, Becn1, Rac1, Chst2, Ramacl,
Dcun1d4, Higd1a, Riok2, Canx, Xndc1, Sirt6, Mrpl23, Kansl2, Actr1a, Mbtps2, Pafah1b2, Sirt1, Trib3, Rps15, Nol4l, Paip2b, Lhfpl4, Loxhd1, Gli3, Mief2, Samd10, Tgfb1i1, Chd7, Kansl3, Prkar1b,
Col12a1, Recql, Tmf1, Atpsckmt, Qtrt1, Ttll13, Tomm7, Zfp386, Pet117, Parm1, Scarb1, Fchsd1, Adamts7, Poglut2, Prrg1, Cped1, Mknk2, Dtd1, Tbpl1, Elac1, Golga1, Gm9958, Tle1, Usp47, Mthfd1l,
Tmed7, LTO1, Osm, Arl4a, Slc25a16, Sgms1, Xrcc6, Dpy19l3, Zhx1, Erlec1, Crybb3, Slc41a2, Ttc17, Smim11, Rpl41, Stx17, Akt1, Simc1, Nacc1, Ubb, Nedd4, Rnpc3, Lysmd3, Celf1, Gdf1,
Slc35e2, Cdc40, Rtf1, C1galt1, Dpys, Taf8, Trim23, Btaf1, Hmgn2, Gm28036, Crlf3, Synj2, Zap70, Ppp4r3a, Inppl1, Fggy, Timeless, Vipr1, Il1r1, Tlr12, Rpl17, Pfkl, Prrt1b, Mettl5, Steap2,
Lsm8, Clasrp, Coro7, Tmem167b, Sass6, Ddah1, Schip1, Hoxa10, Kbtbd6, Epc2, Nudt1, Ptgs2, Mcrip1, Cnnm3, Cstf2t, Mc3r, Meaf6, Eps8, Tuba4a, Pitpna, Rnmt, Arap1, Taz, Cdk19, Lin54,
Rbmx2, Telo2, Nedd1, Lactb2, Pcdh15, Bhlhe40, Phldb2, Trpc4ap, Phf21a, Larp7, Fem1a, Mllt6, Fat4, Cggbp1, Zkscan5, Gtsf1, Lzts2, Letmd1, Btrc, Mtus2, Kdm6b, Myo9a, Blvrb, Nfe2l2, Slc30a7,
Tmem101, Cdc123, E4f1, Ralgapa2, Tecpr1, Ptprk, Cul9, Fmod, Zfp418, Nono, Wdr83, Gss, Ubr3, Supt7l, Dop1a, Rin1, Ankrd26, Shc4, Apba3, Nsmce2, Ift80, Ncapd2, Flcn, Zfp202, Swsap1,
Ppp4r3b, Fam107b, Zfp971, Clptm1l, Gcfc2, Sdf4, Cox8a, Nucks1, Epha2, Limch1, Pabpc1, Ccnf, Cwc27, Pik3c2b, Plpbp, Sema5b, Faap100, Samtor, Rrm2b, Prr5l, Zfp1003, Ddx54, Vrk1, Trip13, Chkb,
Endog, Trio, Nmrk1, Ptges, Kdm3b, Gm17324, Mcf2l, Ecm2, Lrfn4, Clp1, Npc1, Gm17268, Tfpt, Setdb2, Ccdc162, Tpgs1, Ing5, Ccdc85c, Med22, Nbdy, Polb, Siah1a, Ablim2, Apc2, Gtf2h2,
Pex6, Rnaseh1, Oxr1, 9130230L23Rik, Usp19, Ss18l1, Cpsf7, Rpn1, Qtman, Pnpla8, Qrsl1, Rpp25l, Ric8b, Ehmt1, Foxp4, Crem, Mcph1, Cops2, Tcim, Fam133b, Dmac2, Lgals2, Heatr3, Tmem87a, Prpf3,
Tmem44, Foxk1, Ngrn, Myh9, Cd46, Glrx5, Afg1l, Pde8a, Cavin2, Eya3, Fam3c, Tpp2, Rad54b, Mrpl52, Bend6, Phf6, Meak7, Zfp947, Kng2, Sephs1, Vcpkmt, Hagh, C1d, Rnf149, Ark2n,
Gm26566, Apcdd1, Grm8, Slc52a2, Ydjc, Pa2g4, Pigo, Med12, Grep1, Dars2, Timcc, Usp3, Hsp90aa1, Tefm, Oscar, Tm9sf2, Gtf2f1, Rpl7a, Hnrnpr, Fzd9, Zfp354a, Cfap46, Ywhag, Dusp10, Cux2,
Vps13c, Ndufab1, Tec, Hnrnpul1, Saxo6, Tmem160, Tmem263, Commd2, Fnip2, Aup1, Gipc3, Mad1l1, Micos13, Itpripl1, Zfp607b, Gm9955, Rdh10, Camkv, Irf9, Cyp27a1, Rrp1, Aldoa, Wdr38, Nthl1, Washc3,
Prmt3, Osbpl10, Atpaf1, Dph6, Pdcd5, Ccbe1, Kat2b, Cdk5, Sertad1, Tubgcp3, Nol8, Zfp850, Col6a5, Ptpn7, Rab42, Mnt, Atf3, Calhm6, Ssrp1, Hyal3, Reep3, Npcd, Ahcyl1, Atp6v1e1, Lmbrd1,
Rtn3, Got2, Tex29, Scrn1, Irak4, Aatk, Timm10, Phf12, Zfp446, Ppig, Mitd1, Mycn, Bcl7c, Tbcc, Btg1, Tm9sf4, Cers5, Alg12, Wdr36, Bpifb6, Cpq, Zfp791, Zfp263, Cnpy3, Cfap45,
Aars1, Ss18l2, Foxred2, Brix1, Srsf3, Clic4, Fbxo33, Orc4, Itgav, Ppp1r3e, Tent4a, Mtmr14, Zbtb20, Endov, Rhoj, Siah1b, Xrn1, Nkrf, Ciao2a, Asrgl1, Dcph1, Zfp994, Mob1b, Psme3ip1, Nipbl,
Lrrc8a, Snrpd1, Tlr4, Timm44, Thsd1, Zmynd8, Nr1d1, Pycr2, Myorg, Parp4, Bbof1, Trappc3, Sod2, Hadhb, Tyw2, Cables2, Pacs1, Arfgap1, Elmo1, Zcchc10, Pear1, Ccnyl1, Gmfb, Ncaph2, Kif18b,
Jmjd1c, Ece1, Ppp2r2a, Tmem177, Clptm1, Agpat3, Rala, Nedd9, Cand1, Myocd, Zfyve1, Arhgap18, Api5, Usp5, Elovl7, Slc36a1, Iqsec1, Champ1, Poldip3, Gm5447, Dync2li1, Mcur1, Srp9, Phldb3, Tbl1xr1,
Gins4, Gclc, Lyrm9, Psma3, Tspan17, Prkdc, Polr1f, Grsf1, Slc38a10, Krtap4-22, H3c2, Lrrc30, Phtf2, Klf16, Reep5, Ankrd12, Cltc, Snrpb2, BB019430, Pnkd, Harbi1, Il11ra1, Slc25a10, Mgat2, Lrp6,
Tmem123, Zdhhc18, Src, Lamb2, Esr2, Marchf8, Myo1h, Tmc3, Orc5, Ctr9, Erich3, Pax8, Pkia, Polr3b, Rpl37a, Exd2, Dcaf8, Pigx, Vmp1, Psmb4, Zfp521, Sirt7, Ccdc146, Wnk4, Mpv17,
Actn1, Casc3, Sult6b1, Lix1, Osgin1, Rbbp8, 9530068E07Rik, Mtpn, Dnah17, Stpg1, Rasa1, Nat8f1, Edar, Parn, Chd4, Nfat5, Pik3c3, Serinc3, Zdhhc1, Fam219b, Pfdn1, Dusp23, Rpl8, Zfp697, Cnksr1,
Arhgap11a, Zfp87, Nuf2, Naa35, Smyd3, Tmem138, Rdh11, Serpinc1, Tex2, Psmc3, Brat1, Cyth1, Swi5, Epc1, Galnt2, Gdf11, Tcaf2, Ednra, Cbln3, Ajuba, Dph1, Git1, Ube3a, Arf4, Lacc1,
Rap2c, Slc1a7, Strn3, Mt1, Iqgap1, Tle6, Efcab3, Rab23, Nopchap1, Rsrp1, Vmn1r4, Nubpl, Rhog, Jtb, Khdc4, Acad9, Eef1akmt4, Mov10, Ccdc14, Nqo2, Tsc22d2, Hmg20b, Paf1, Haus7, Apoo,
Anxa4, Has2, Lrrfip2, Mbtd1, Zfp579, Nxt1, Mterf2, Tmem50b, Hlcs, Ttc14, Rtl9, Zkscan3, Msn, Vmn1r210, Actb, Ccdc28a, Fam43a, Cyp2d40, Retreg2, Usp2, Cdk9, Ogfod3, Tbp, Mapkap1, Golga5,
Rab28, Edrf1, Kiaa0895, Dlx4, Arnt, Fan1, Ifrd1, Senp1, Nudcd1, Gsto1, Esco1, Strada, Bcl2l14, Grifin, Gsk3b, Ythdf2, Maml3, Elf4, Abhd14a, Klhl20, Phf10, Fam114a2, Gmnn, Panx3, Cep72,
Invs, Ccdc57, Tnpo1, Yaf2, Prepl, Nucleolin, Derpc, Ribc1, Atm, Smim19, Mtmr2, Pde9a, Exoc1, Marcks, Smc4, Prorsd1, Mmp16, Mnd1, Ghdc, Stk10, Col4a5, Senp3, Grk2, Zw10, Ranbp9,
Pigb, Rapsn, Cnn3, Fabp7, Eif5, Pea15a, Slc5a3, Mylip, Hectd3, Ipo11, Tsr2, Slc25a36, Inpp4b, Elmod2, Dcun1d5, Plekhg2, Tm9sf1, H2ac22, Zfp945, Ccdc62, Ppip5k2, Wipf1, Slc26a4, Megf8, Lap3,
Abtb1, Gdap2, Trub2, Mpzl1, Eef2, Cope, Ccdc102a, Pck2, Slc35a5, Cptp, Cklf, Cfap100, Sesn2, Polk, Mbnl1, Ehbp1, Orm2, Cnbd2, Grik4, Zfp51, Rgs8, Prmt6, Cep19, Ptgs1, Phf7,
Eif6, Lrriq3, Fndc7, Nr6a1, Nol10, Rps27l, Uchl5, Casp16, Ccdc174, Copa, Yy1, Nup188, Jun, D5Ertd579e, Ubr5, Tpra1, Bnip2, Zfp84, Herc6, Rbmxl1, Mthfd2, Ggcx, Fanca, Chl1, Gm11146,
Ifngr2, Lrsam1, Epb41l5, Nasp, Rras, Rai1, C2cd3, Upk2, Mideas, Mbip, Mtnd4l, Tmem203, B3gnt9, Cpsf6, Ndufs2, Ndufs5, Sf1, Banf1, Rin2, Kctd9, Tppp3, Osmr, Nabp1, Ccdc92, Snx4,
Idh3b, Ankrd24, Ttc24, 4930564D02Rik, Rbm4, Dmtf1, Hspb1, Mrpl1, Hip1, Atp23, Gzmk, Ttk, Capn10, Map4k3, Mrpl17, Rft1, Il12a, Rab8b, Rxylt1, Trpm3, Plxna2, Rmdn3, Tmem170b, Zfr2, Pttg1,
Ext2, Scoc, Myo6, Uqcrc2, Rpl4, Abca8a, Stx16, Or4c35, Golga7, 9130213A22Rik, Zfp729b, Rc3h2, Ccdc83, Thap2, Slc7a2, Ccdc141, Tmem191, Dtx3l, Fcrl5, Plekha8, H1f8, Tamalin, Ccdc157, Tigar, Rnf113a1,
Unc45a, Fra10ac1, Sgk3, Tor4a, Ephb6, Fbxl8, Bptf, Nsa2, Fntb, Cerkl, Clec4g, Ccn4, Arhgef19, Spata24, Clmp, Lars2, Mvb12a, Kmt5c, Kat6a, Slc26a11, Gas2, Prpf38b, Ano10, Usp48, Fbxl7,
Cd2ap, Rlf, A630076J17Rik, Ogn, Map3k4, Pcgf6, Ube2g1, Myrf, Ints1, Rab43, Ccl9, Fam8a1, Tsc1, Arih2, Cox7a2, Dgat1, Pdk2, Zfp526, Eif2ak2, Ptx3, Fbrsl1, Gfus, Nyap1, Abt1, Stpg4,
Tmpo, Gper1, Ddx19b, Zfp932, Pet100, Plrg1, Krtap4-25, Gosr1, Eri2, Rap1gap, Ddx41, Agbl5, Senp8, Dyrk2, Dtd2, Rbis, Aadat, Foxl1, Abca2, Mob3a, Gle1, Gpha2, Dhx30, Rbck1, Tiparp,
Sdhaf2, Vhl, Ahnak, Vars2, Dexi, Vcam1, Nom1, Fam72a, Rnd1, Prkch, Med7, Prkd2, Rabif, Bmpr2, Irak1, Fxr2, Utp23, Lrrc42, Atrip, Tnpo3, Cops8, Med29, Usp37, Gadd45g, Dbil5,
Rnf185, Slc39a6, Chd1, Ywhaq, Fat1, Galt, Trappc11, Fkbp6, Tsen15, Agap3, Celf5, Tmem39a, Sirt3, Med28, Alpk1, Gin1, Sh3rf3, Nsmce4a, Adap2, Fars2, Ca7, Naxe, Ifi44, Armh3, Rpp14,
Nadsyn1, Pdpk1, Tmem158, Jak2, Cers1, Chmp6, Pus1, Wdr74, Ywhaz, Dnajb9, Fstl1, Cul5, Rpl36a, Rcan1, Ccdc47, Suv39h1, Eif3g, Pcnx1, Rpp38, Nsfl1c, Kazald1, Auh, Aplp2, Racgap1, Ano4,
Set, Rnf44, Adamtsl3, Gmpr2, Sugp2, Nsun5, Tmem117, Eif3m, Twist1, Cebpa, Birc6, Ubash3b, P2rx7, Kitl, Tigit, Pank2, Gal3st1, Taf4b, Mest, Cer1, Zfp113, Mtrr, Coq4, Trib2, Terf2ip,
Rnf122, Txnl4a, Nrxn1, Apobec3, Vps29, Trmt10b, Msto1, Barhl1, Ak2, Fbxw17, Fbxl6, Chmp5, Mef2d, Ddx52, Khnyn, Ifit3b, Otud4, Cebpd, 3300002I08Rik, Caps2, Cox6b1, Syvn1, Coxfa4, Tnnc1, Mgat1,
Vgll3, Fkbp9, Abhd18, Tomm40, Qser1, Cstdc2, Psap, Gbp6, Afp, Usp28, H2ac15, Slc31a1, Tox4, Ctsc, Ccdc124, Herc3, Alx4, Pus7l, Bub3, Abhd17a, Mfap5, Cemip, Ep300, Arih1, Lamtor3,
Samd14, Arpc5l, Ptger1, Gaa, Eif2ak4, Lsm3, Srfbp1, Dnajc10, Recql5, Dnaaf5, Snd1, Epn2, Ptpn1, Sec61a2, Acaa2, Selenoh, Trappc12, Trank1, Spns2, Mafb, Fam50a, Hnrnpll, E030018B13Rik, Serpina3f, Eaf2,
Dst, Nfatc3, Arhgef7, Lmnb1, Adra2b, Tmem50a, Haus8, Ccng1, Adgre5, Fbxl5, Cdc6, Elmo3, Zscan22, Plk4, Ndst3, Hrh1, Mtnd4, Atg4b, Fam199x, Ikbip, Krtap2-20, Zkscan6, Tyro3, Ppp2ca, Ap3s2,
Irgm1, Txndc11, Zranb1, Adcy6, Pop7, Qrich1, Trip4, Cdca8, 2310034G01Rik, Slc35c1, Eif1a, Isg15, Rbm8a, Tnfrsf13c, Foxa3, Matn4, Mllt3, Arid3a, Zfp324, Rmdn1, Atp5po, Nmt2, Tatdn2, Glud1, Suox,
Rsph3a, Thoc2, Socs1, Marf1, Vpreb3, Syap1, Msh6, Rab36, Isoc2b, Mturn, Fndc3b, Fastkd1, Man1b1, Cinp, Srgn, Pcp4, Sema3d, Rnpepl1, Lpar2, Pcbp4, Yjefn3, Rad54l, Stard4, Usp30, Gm10699,
Gm10974, Glis3, Ikzf5, Tulp3, Fbxo7, Rtcb, Hyou1, Myl6b, Anxa2, Ralb, Tlr6, Eif5b, Tbc1d14, Msi1, Gfod2, Mcmbp, Cenpl, Wdr7, Abca4, Map2k6, Slc45a4, Rxra, Ncf1, Sdccag8, Slc39a8,
Pld1, Sfxn4, Hoga1, Srebf2, Lzic, Aimp1, Cited4, Nsun4, Pfdn5, Vps13d, E2f4, Mrm3, Scai, Nt5c2, Sphk2, Secisbp2l, Kptn, Jarid2, Lrrc8b, Gnb2, Prlr, Slf1, Txnrd1, 2610021A01Rik, Stc1,
Tfb2m, Scrn3, Flot1, Clk4, Adam19, Fign, Rrp36, Pgp, Arpin, Hbegf, Zfp275, Cntfr, Neil3, Ube2d2a, Fkbp3, Tlr3, Akt2, Coq8a, Castor1, Bdnf, Tlk1, Hif1an, Glt28d2, Rbm22, Mcoln1,
Fbxo36, Defb42, Fam76a, Sap30bp, Rell1, Ppp1r9a, Cox6c, Uqcc5, Yae1d1, Emb, Tmem65, Arl14ep, Amot, Timm9, Slc25a40, Dpysl2, Mdga1, Ugt1a9, Eif3j1, Mtco1, Tob1, Slc8a1, Cspp1, Dhx33, Ift46,
Cd74, Strn4, Mmgt2, Pola1, Ckap2l, Lrrc58, Defb30, Tor1a, Cmah, Sgk1, 4930553M12Rik, Txn1, Nphp1, Fuz, Cd6, Arid5a, Zfp451, Rasal2, Bcorl1, Esr1, Nup42, Gm5627, Vezt, Erc1, Gls2,
Znrf1, Wdr24, Tmem120b, Pon2, Mars1, Cd47, Uhrf1, Wfdc17, Rac3, Ca5b, Bag5, Rnf182, Atosa, Septin11, Plekha1, Dgki, A930002H24Rik, Uckl1, Ccn2, Ndfip2, Ppp2r3c, Leo1, Dpp8, Stxbp4, Chst15,
Srp68, Paip2, Mtarc2, Nisch, Cntd1, Kyat1, Slc27a2, Actrt3, Gstz1, Txndc5, Mapre2, Slmap, Tmem60, Ccdc71, Gdf9, Marveld3, Slc30a4, Zranb3, Nfic, Fam222b, Acox3, Slc25a32, Zzz3, Eif4ebp2, Galk1,
Krt14, Rbl2, Bcl3, Cryzl1, Etf1, Nampt, Col1a1, Dennd2b, Angel2, Prpf40b, Rpl10, Vps8, Mettl6, Mkln1, Cep128, Zfp740, Smad9, Rnf146, Mtf2, Lpar6, Aoc3, Guk1, Aurkaip1, Msx2, Fcer1g,
Ppa2, Cd276, Ccdc7b, Pde7a, Depdc1a, Psen2, Hrct1, Vps35, Nsmaf, Nacc2, Ccng2, Dolk, Syngap1, Nudt2, Hnrnpl, Gja4, Cdca7, Msrb3, Ca2, Bcl7a, Tti2, Clip1, Bcl2l12, Dpm2, Crot,
Or5b21, Iqgap2, Ddit3, Qsox2, Gpc6, Ndufaf1, Large2, Ints11, Zc4h2, Mertk, Hyls1, Tmem167, Rbm15, Zmat3, Stard9, Kctd15, Clk2, Crat, Serpinb6b, Itgb1, Angel1, Fbxo28, Mt-Cyb, Chmp4b, Klhl25,
Hmga1, Clip2, Serpine3, N4bp2l2, Cox5b-ps, Tpd52l2, Aifm2, Mcm3ap, Pinx1, Pif1, Slc35e4, Slc7a1, Efl1, Ndc80, Gpatch2l, Mocs3, Serf2, Cebpg, Rsrc2, Lgals7, Rpl12, Cdt1, Srp19, Gm21981, C1galt1c1,
Mccc1, Taf9, Trmt11, Mxd3, Cdkn2aip, Haus5, Ecm1, Zfp784, Nelfb, Ctsh, Rnf115, Nol6, Elf3, Ankrd42, Aqp3, Mindy1, Phf24, Wdr5b, Rad23b, Atp5mc2, Rpl35, Mefv, Sh3gl3, Tmt1a, Orai3,
Elp4, Tent5d, Rab39b, Camta1, Dlx1, Spink13, H60b, Hadha, Exog, Lrrk1, Mtnap1, Slc2a1, Vps37d, Anapc7, Bag4, Nbas, Ift54, Inhca, Luc7l2, Ttf1, Dapk2, Noc3l, Arfip2, Casp8, Dnajb5,
Cbr4, Phrf1, Lta4h, Fbxl18, Rprd2, Rfx7, Bloc1s3, Hps3, Haghl, Vps37b, Sag, Gatb, Batf3, Dock11, Wnt1, Tm9sf3, Abca3, Cdc42ep3, Elf5, Vps25, Dedd, Trir, Ivns1abp, Spred1, Fyn,
Ccdc71l, Strip2, Ppp2r3a, Il7, Thtpa, Gon4l, Samd13, Tmem140, Xpo6, Kalrn, Dlst, Ogfod1, Ilf2, Mrps17, Srgap1, Ptch1, Txnip, Gatd3a, Coa6, Lrrc47, Slc15a3, Mrpl16, Slc3a2, Taf1b, Prkd3,
AA474408, Rhbdd3, Ccdc59, Steap1, Rnh1, Gmip, Rpl26, Ercc6l2, Il16, Mrps6, Trappc13, Tubb4b, Ssc4d, Nek1, Apex2, Zbtb7b, Tet2, Brk1, Ylpm1, Tbc1d2b, Gjc2, Slc7a6os, Cpa2, Kpna2, Cenps,
Nsd2, Lamb1, Taf10, Dock5, Rpl32, Loxl4, Mrpl44, Psmg4, Tbl2, Mapkapk5, Sae1, Ndufa1, Fastkd5, Arl4d, Sdhaf3, Cacna1i, Angpt4, Pyroxd2, Smyd5, Tmem147, Morn5, Taok3, Dnajc9, Gemin4, Zfp280b,
Nup107, Pkd1, Ppp2cb, Exo5, Ssbp2, Poglut1, Tmem183a, Trappc2, Dtwd1, Akap8l, Zc3h12a, Slc25a3, Mycbp2, Catip, Zfp719, Adat3, Cpeb4, Pfkp, C1qtnf1, Lrrc56, Cep295, 6430548M08Rik, Ei24, Ranbp2, Smo,
Pcyt1a, Zfp574, Fhip1a, Atg9b, Hs1bp3, Prph2, Map2k3, Lcor, Arhgap28, Cnot6l, Abraxas1, Bhlhe41, Phip, Rps7, Elk1, Rgp1, Zfp790, Usp4, Tmt1a2, C1ql4, Tcp11l2, Cfdp1, Hnrnpu, Acat2, Kcnq3,
Sqle, Pmpca, Tpm3, Specc1, Cercam, Dbi, Accsl, St6gal1, Gins1, Fam3a, Ptger4, Il15, Nmd3, Lpin3, Trappc6a, Pih1d2, Sharpin, Hilpda, Dagla, Gpr108, Urb2, Sema6d, Pknox1, Ect2l, Phyh,
Rasgrp3, Arf3, Mrpl12, Zfp148, Slc61a1, Gtf3c3, Arhgef6, Asb3, Raet1e, Uggt1, Pwwp3b, Parp11, Mitf, Dnm1, Itch, Oma1, Sipa1l1, Cep41, Gfap, Kif2a, Tbc1d13, Cacnb4, Ccni, Trmt10a, Agl,
Ppp1r35, Vapa, Rasgrp2, Golph3l, Ascc1, Mrps18c, Acadsb, Rraga, Macroh2a1, Klhdc3, Cep44, Lrpprc, Lrrc51, Rplp2, Bcl11b, Nenf, Pjvk, Tspan9, Prickle4, Dnaja1, Nus1, Pi4kb, Hdgfl3, 4930523C07Rik, Iba57,
Emc4, Acaca, Txn2, Mrps26, Rars2, Bud31, Carf, Popdc2, Ubap1, Pigc, Azin1, Mrpl47, Wasl, Slc9d1, Cdc42ep4, Naa40, Elmod3, Ctdspl2, Dab2ip, Ticam1, Selenoi, Rhoa, Itpka, Dennd4c, Raly,
Tpmt, Mdfic2, Ffar2, Nav2, Calu, Lats1, Rbmx, Ganc, Rassf3, Tmem42, Stard3, Kif5b, Trp53bp1, Mpg, Csrp1, Dtwd2, Fads1, Septin8, Apbb3, Ints4, Washc2, Osbpl1a, Trp53, Ndufb10, Glrx3,
Slitrk5, Oaf, Ankrd6, Podn, Cox6a2, Pla2g7, Eif1, Il1rn, Mnat1, Klf2, Csnk1g1, Nmnat1, Pir, Sash1, Gemin8, Clhc1, Creb3l1, Magoh, Aaas, Bglap2, Usp9x, Eif3f, Ston2, Tha1, Rusc1,
Sclt1, Ppp1r8, Lmbr1l, Bahcc1, Psat1, Rrn3, Lgals8, Bmi1, Tmem87b, Acp6, Spata6l, Unc13b, Gne, Smap1, Gm20441, Extl3, Akr1b10, Ppp1r14b, Sectm1b, Dnajc30, Rtf2, A330017A19Rik, Epb41l4a, Tmed4, Cenpe,
Gm20696, Fhdc1, Dhx15, Snx17, Ddx17, Mrpl15, Irf2bpl, Dpysl3, Arhgef10l, Ctnnal1, Vdac3, Mob4, Nck1, Sptbn1, Ighv1-67, Dnajb12, Smarcd1, Rfwd3, Adam8, Peg10, Drc8, Nsmf, Syf2, Usp32, Lrguk,
Mfsd11, Rbm47, Ewsr1, Tmed2, Ube2l3, Pnpla6, Fam117b, Isy1, Msantd1, Smtn, Gm42906, Nkap, Ppif, Slc13a4, Cops5, Mib1, Slc4a1ap, Drc11l, Chrdl1, Sart3, Dlec1, Cat, E2f7, Psmc1, Zfp639,
Tmem126a, Pcsk4, Zfr, Vps13b, Eif4b, Cyp4f16, 4930442H23Rik, Pcsk7, Opa3, Nod2, Rttn, Dhrs13, Ttc9c, Cbr3, Nckap1, Dazap2, Gtf2h3, Ankzf1, Stat3, Zfp68, Srbd1, Dhdds, Rhbdd1, Dynlt2b, Arhgef10,
Iqsec2, Net1, Josd2, Klhl17, Manf, Fdps, Yif1b, Zfp112, Gcc2, Cp, Aicda, Tmem62, Pkd2, Btbd9, Acd, Pate2, Jmy, Cd83, Lnpep, Zswim4, Itprip, Rnf181, Orm3, Ralgapa1, Ssbp3,
Hic1, Fdxacb1, Tuba1b, Zfhx4, Plod3, Wdfy3, Haus2, Pate12, Nt5m, Srsf4, Hp1bp3, Agbl3, Krcc1, Dcp1a, Banp, Msh2, Mrpl33, Dnaaf1, Trim41, Atg2a, Dgkd, Ssh3, Chuk, Adam15, Clec2g,
Ddit4, Ift52, Traf4, Arc, Iqcg, Usp46, Ubtd2, Cln8, Il6st, Fastkd3, Ppp1r37, Cald1, Camp, Sod1, Ikbkg, Cfap97d1, AA986860, Alg9, Pdgfd, Rnf213, Cox5b, G6pdx, Prcc, Bcar3, Egln2,
Sgce, Dnttip2, Dusp9, Rhpn2, Dnajc3, Tmem14a, Hnrnpf, Btd, Jmjd6, Pcx, Sgsh, Magi3, Egfl7, Fubp3, Ehd1, Zfp644, Tmem63a, Golim4, Rab27b, Rbbp9, Ccp110, Wapl, Mapkapk2, Tirap, Slc19a2,
Rab3il1, Tbcd, Ndor1, Ldlrad4, Ppil3, Hepacam2, Tnfrsf14, Spata33, Sdcbp, S100a10, Prkacb, Ugdh, Mtpap, Zfp189, Cyb5rl, Bambi, Nbr1, Cgrrf1, Lipt1, Rorc, Pctp, Klhdc8b, Pnkp, Ndufa6, Tnip2,
Ankrd2, Phkb, Atp6v0a1, Smu1, P4ha2, Tmem245, Dlat, Scn1a, Sprtn, Zfp30, Tbc1d25, Pced1a, Tssc4, Acy1, Fmc1, Adap1, Stard7, Pdxp, Smim7, Midn, Grina, Mogs, Trmt44, Dnajb4, Uvssa,
Jpt1, Cdv3, Ccr9, Rab3b, Gpi1, Map3k10, Neurl1b, Vgll4, Pou2f1, Imp3, Il20ra, Catspere2, Osbp, Amotl2, Phf8, Cand2, Pole, Actr8, Gm5475, Icam1, Spatc1, Zfp800, Prelid3b, Clcn4, Ptpn3,
Agtpbp1, Pepd, Efr3a, Uxs1, Scrt1, Vps16, Arhgap17, Slc16a14, Zc3hav1, Ppef2, Rfxap, Rps6ka4, Rbm26, Gm12258, Safb, Gstm7, Bin3, Plekhm3, Slc66a2, Cdh17, Bbs4, B3gnt3, Alg6, Fkbp1b, Txnl1,
Meis3, Cyb561a3, Zng1, Mapk9, Soat2, Rab3a, Sf3b4, Noazfp, Ints14, Lrrc36, Gm28308, Anapc2, Dhx38, D16Ertd472e, 2010109A12Rik, Mchr1, Cwc25, Tmem185a, Gatad2a, Rbm19, Flad1, Bpnt2, Pcnp, Melk, Map3k12,
Rpl27, Tmcc2, Bola1, Hmgcs2, Kpna4, Dvl3, Cdc42se2, Stambpl1, Rsu1, Tln2, Amd1, Rheb, Tesmin, Nudc, Mosmo, Smad5, Srrm3, Mus81, Rae1, Atmin, Arhgap42, Dgkq, Dicer1, Iars1, Slc26a2,
Rab5b, Abce1, Dbp, Nmi, Abca8b, Slc39a3, Yju2, Ccm2, Acbd3, Dnai2, Sting1, Plcd3, Itpr2, Atp8a1, H2bc3, Ppt1, Cuedc2, Kcnj4, Vta1, Spata2, Grid2, Kdm1a, Snrnp25, Sipa1, Sema3a,
Gm7008, Gm20458, Hmgxb4, Zfp62, Cspg4b, Cdk20, Ints13, Magt1, Snf8, Tradd, Sgpl1, Dyrk4, Dnph1, Cog7, Otulinl, Vsig10, Hsdl1, Vps28, Ccdc15, Nsun6, Mdm4, Slc30a1, Hadh, Ccdc28b, Ppp2r5c,
Ensa, Sap25, Actr5, Fbxl20, Bscl2, Nav3, Rgcc, Gm9978, Apobec1, Tnrc6a, Tgds, Pole2, Prrc2b, Dusp11, Slc33a1, Grk4, Rab11fip3, Sema6c, Lrp1, Mynn, Kif23, Akr1b1, Pip5kl1, Lonp1, Tsc22d3,
Tmem132a, Ube2b, H2bc7, Gpaa1, Ttll4, Naa30, Sh2d6, Atg13, Fuca1, Sucla2, Ier2, Atp8b4, Prnp, Exosc2, Zkscan4, Rnaset2b, Arsk, H13, Gask1a, Tas2r137, Atg9a, Edc4, Gpnmb, Bach1, Islr,
Rad23a, Rsl24d1, Arhgap29, Tsfm, Bsg, Atxn3, Armc6, C1rl, Irf3, Clpx, Imp4, H1f2, Rnf38, Hgfac, Eif3a, Cpeb3, Mydgf, Mapda, Rrp12, Nob1, Sumf1, Nmt1, Klhl11, Mfsd12, Pisd,
Cox20, Meis2, Mtmr9, Naa80, Nrbf2, Phb1, Wrnip1, Ngef, Ttc19, Ccdc77, Cdkn2b, A2ml1, Ppp1r12b, Myzap, Uevld, Rer1, Tbce, Ccdc148, Stx5a, Mustn1, Ly96, Ap1m1, Bpifc, Tsr1, Lasp1,
Mtrf1l, Nrp1, Tnfrsf1b, Ncbp2, Cdc34, 4933427D14Rik, Bicral, Ninj1, Tmed9, Rhebl1, Bad, Ppa1, Vps50, Krt86, Bloc1s5, C1s1, Erbb3, Dctn1, Mtnd3, Kras, Rfc2, Ddx1, Zfp382, Noc4l, Cdiptos,
Plpp3, Zfp428, Ddx51, Gk, Nme1, Vps4b, Asf1b, Rad54l2, Cog6, Plekha6, Ik, Atf1, Rras2, Acsf2, Rragd, Zbtb48, Matn3, Adamts6, Zc2hc1c, Ctc1, Top2b, Srd5a3, Tpst1, Mfsd8, Uqcrq,
Skp2, Wdr59, Slbp, Prkra, Ctnna3, Zfp830, Arid4a, Rcor3, Dmac2l, Plekhh2, Ffar3, Vmn2r82, Septin12, Gcnt1, Prdm15, Fam78a, Mybpc2, Srrm2, Cenatac, Stau1, Abcb4, Mrpl50, Mthfr, Rpl13, Mrpl14,
Rogdi, Polr3c, Zfp951, Pms2, Ndufa3, Adam10, Prss16, Elapor1, Ccdc25, Smndc1, Os9, Uvrag, Mical1, Tsnax, Psma4, Ltbp2, Stx4a, Hsd17b12, Gls, Recql4, Cdk1, Fbxo17, Dhx57, Pelo, Elmo2,
Rgs2, Tmem175, Sinhcaf, Limk2, Cxcl10, Dzank1, Agk, Slc48a1, Nop9, Tnc, Eid2b, Eaf1, Lman2, Faf2, Ppm1d, Zfp316, Slc17a5, Cda, Igf1, Epha3, Srcap, Otx1, Msl1, Lrrc8d, Pip5k1b,
Dhcr24, Engase, Hmgn3, Xpo5, Rnf144a, Pcmtd2, Fignl1, Rps29, Hoxa5, Cd9, Entrep2, Pdk4, Atp5f1b, Zfp106, Fbxw11, Lrwd1, Scn1b, Strip1, Efhd1, Timm21, Actr2, Rnft2, Fam110d, Wnk1, Slc35b4,
Cxxc5, Polr2k, Clpb, Golga2, Vmn1r230, Fbxo22, Orai2, Alkbh4, Nrarp, Spem2, Adamts10, Kif22, Ahi1, Foxc1, Cep97, Rmnd5a, Gm10719, Nanog, Eogt, Chmp7, Ctsf, Bglap3, Fn1, Amotl1, Rab4b,
Gatc, Brpf1, Tvp23b, Vpreb1a, Tfam, Ctps2, Mblac1, Gm11042, Slc22a15, Tlcd3a, Six1, Bst2, Ino80d, Clcn7, Gphr, Adipor1, Scaf4, Pgk1, Mettl25, Amigo1, Cadm1, Vps72, Pdss1, Arhgef12, Anxa5,
Ccdc86, Mroh8, Gart, Arrdc1, Ddx19a, Cacnb1, Keap1, Slc66a3, H2aj, Rcc1, Abhd3, Meiob, Dmp1, Rhobtb3, Tacc1, Lca5, Gm13278, Cnksr3, Sgo2, Efcab7, P2rx6, Qdpr, Castor2, Synpo, Gm12185,
Ranbp6, Tceanc, Ca13, Ppm1g, Airim, Fnbp1l, Zfp511, Med26, Zfp747, Epm2a, Muc13, Alg11, Stoml1, Fyttd1, Gpatch11, Adcy9, Psmd9, Rab7, Mkrn3, Cmas, Perm1, Fez2, H2bc4, Tanc1, Ramac,
Rnf121, Abca1, Poc1a, Ncor2, Piezo1, Dctd, Gadd45gip1, Spag1, Dimt1, Bach2, Ttc33, Wwc2, Topors, Ski, Pbrm1, Gypa, Gm15217, Gsta1, Flii, Abr, Syne3, Cnot11, Galnt13, Egr2, Dpy19l4,
Nuggc, Ube3d, Slit2, Tmod3, Mtmr11, Luc7l, Hmgb1, Atf7ip2, Asap1, Cavin3, Pgap6, Lrrc1, Yju2b, Snapc2, Wdr89, Micos10, Igkv3-7, Snx19, Rgsl1, Tceanc2, Xpa, Vwa5a, Selenoo, Aimp2, Retsat,
Odf2, Eif5a2, Ctxn3, Dusp19, Tnnt1, Nfib, Fam53a, Opn1sw, Mtx3, Bzw2, Calr3, D2hgdh, Vwf, Usp34, Afap1, Aida, Ptpn9, Tspo2, Cep85, Lmod1, Actr6, Bcl6, Emc10
